Disease: Refractory Lymphoma
Species: Homo sapiens
Database: DisGeNET, all sources
UMLS: C4525060
Class: Neoplastic Process

Score below 0.1, mostly text-mined (22):
ABCB1, TBC1D9, CD19, ALB, ARR3, CASR, ABCC2, CXADR, GSTP1, ABCC1, PRKAR1A, SPG7, STAT3, ABCC3, NR1I3, ABCC5, TRIM13, KLHL1, MARCKSL1, WLS, CXADRP1, SYCE1L
